TRIM29
Homo sapiens, Enrichr library BioPlex 2017

Set type: proteins that physically interact with the named protein or belong to its complex
Resource: http://bioplex.hms.harvard.edu/

Genes (16):
- CPLX3 (complexin 3)
- CCDC82 (coiled-coil domain containing 82)
- ZSCAN20 (zinc finger and SCAN domain containing 20)
- RBM24 (RNA binding motif protein 24)
- OAZ3 (ornithine decarboxylase antizyme 3)
- CCNYL1 (cyclin Y like 1)
- IL31RA (interleukin 31 receptor A)
- FBXL4 (F-box and leucine rich repeat protein 4)
- TBC1D22B (TBC1 domain family member 22B)
- ZMAT4 (zinc finger matrin-type 4)
- KIF3A (kinesin family member 3A)
- FCF1 (FCF1 rRNA-processing protein)
- DDX19B (DEAD-box helicase 19B)
- SUSD3 (sushi domain containing 3)
- CDK15 (cyclin dependent kinase 15)
- KHDC4 (KH domain containing 4, pre-mRNA splicing factor)
